# mitochondrial inner membrane presequence translocase complex

Organism: Homo sapiens
Source: Harmonizome dataset GO Cellular Component Annotations 2015
Set type: cellular component

The protein transport machinery of the mitochondrial inner membrane that contains three essential Tim proteins: Tim17 and Tim23 are thought to build a preprotein translocation channel while Tim44 interacts transiently with the matrix heat-shock protein Hsp70 to form an ATP-driven import motor. (Gene Ontology, GO_0005744)

Genes (8):
PAM16 SLC25A6 TIMM10 TIMM17A TIMM17B TIMM21 TIMM23 TIMM50

Link: http://amigo.geneontology.org/amigo/term/GO:0005744
